ZNF678 (zinc finger protein 678)
Homo sapiens, ChEA3 tissue library, fibroblast

Content: genes co-expressed with the factor in samples of this tissue

Co-expressed genes (300):
FAM169A, TC2N, CXADR, CECR2, P2RY1, LIN28B, LIN28A, IGF2BP1, RP5-862P8.2, STK26, FHIP1A, TRIM71, SALL2, GRID2, BEND4, SINHCAF, CCDC88C, KLHL23, HOOK1, RIMS4, JARID2, ADGRV1, TET1, BNIP3P9, ACVR2B,
MDN1, F11R, SALL4, AFDN, GCNT2, DCP2, USP44, AIF1L, ESRP1, ZFP42, RP11-255H23.2, N4BP3, STRBP, TAF4B, VWDE, PRKCQ, ZNF525, WNK3, CBX2, CRIP3, USP9X, SET, CD24, NUP205, ZNF732,
SEPHS1, MYCN, LRATD2, ZNF121, IQGAP2, SORL1, PHC1, TUBB2B, AASS, LCK, JADE1, TTC9, GABRB3, KIF21B, KDM6A, JMJD1C, POLR3G, GRK3, VASH2, TUNAR, PLA2G3, CAMKV, FZD3, L1TD1, EPB41,
MAP7, RCC2, PIM2, DENND1C, KDM1A, PROKR1, KLKB1, CHD7, POU2F1, MAL2, KDF1, FGFR2, DUSP16, KCNG3, ZNF204P, CACNA1B, PDE7A, ARL5B, RP11-554D14.2, ADD2, GLDC, SEMA6A, RIMS3, TRIM24, HTR7,
IGF2BP3, TMEM125, NLN, GPRIN2, PALD1, PPP1R16B, IL17RD, AQP4, ARFGEF3, CRIPTO, ARHGAP19, EPB41L4B, AGTPBP1, HMGCR, RAB11FIP4, LRBA, TEX15, JPH1, ANAPC1, CGNL1, CBLC, SNRPN, AP1M2, TMEM151B, COBL,
KCNK5, PROK2, HSP90AB1, NKAIN1, WSCD1, G3BP1, TAFA4, EPHA1, VRTN, KLHDC7A, MBTD1, GRB7, NPM1, WDHD1, MED12L, IGSF21, CHST4, PROM1, CNOT1, PHF21B, RBM47, NANOG, ENTREP1, PRSS45P, SLC7A3,
PPM1E, FNBP1L, PSIP1, CCNB1IP1, RCOR2, N4BP2, SMARCC1, DNMT3B, TDRP, DSG2, PRKX, PHLPP1, CORO2A, SCG3, NLGN4X, LIG3, ALMS1, NR6A1, CNMD, HTR2C, PAWR, FGFBP3, HSPD1, PTBP3, CDS1,
HMGB3, RESF1, USP28, XRCC5, TENT5B, PANK3, TERF1, ZIC2, KCNQ2, KIRREL2, GLS2, LRRN1, PAIP2B, KDR, IGSF9B, TICRR, RPS6KA1, CHML, SLC16A1, LRRC8B, ARID3B, NUDT10, GRIP1, SYT6, MAP3K9,
ZNF462, DNA2, PREX2, BLM, PDZD4, GALNT17, DEPDC1B, MEX3A, PPP1CC, DENND11, PAICS, RPRD1A, CKMT1B, ZNF398, PPM1H, UNC13A, FGFR4, NELL2, NSD1, HELLS, PNMA3, RBM27, ZDHHC22, AGPAT5, SMARCA5,
PPM1B, CKMT1A, MTRNR2L11, CELSR3, DGKK, PARP1, PLEKHG4B, ST6GALNAC3, CCND2, ZBED10P, YBX2, GPR27, HOMER1, ORC1, NIPSNAP1, EPCAM, SP4, CDH3, DSC2, CTD-2561J22.2, CUX2, RP11-313J2.1, WNK2, SPTBN2, UGP2,
PLS1, SPINT1, ACACA, ZNF92, PAK1, PCDH1, FHDC1, NFE2L3, NSUN7, CDH1, ZBTB39, SYNE2, RASL11B, XKR7, ANKRD18CP, PTPRZ1, PLCH1, ZMYM2, CLDN6, UGT8, PRKCB, NLRP2, KLHL4, SELENOI, PROKR2,
RYR2, CBS, FUBP1, HIC2, BRWD3, ZNF107, SEMA4D, FREM2, NBEAL2, XPO1, H2BC14, IGDCC3, NKX1-2, CDC25A, H1-3, CRABP1, FGF19, CGN, UGT3A2, HAUS6, JPH3, CEBPZ, ZSCAN10, LARS1, CALB1
